mitochondrial DNA metabolic process
Schizosaccharomyces pombe, Gene Ontology annotations

The chemical reactions and pathways involving mitochondrial DNA.

Identifier: GO:0032042
Synonyms: mitochondrial DNA metabolism; mtDNA metabolic process; mtDNA metabolism
Parent terms: is a DNA metabolic process
Child terms with annotated genes: mitochondrial DNA replication (2); mitochondrial DNA repair (9)
Aspect: biological process
Evidence codes: IBA biological aspect of ancestor; IC inferred by curator; IGI genetic interaction; IMP mutant phenotype; ISO sequence orthology

Genes annotated directly (6):
- cdc17 (ATP-dependent DNA replication ligase Cdc17): involved in, IC
- mus81 (Holliday junction resolvase subunit Mus81): involved in, IC
- exo5 (mitochondrial single stranded DNA specific 5'-3' exodeoxyribonuclease Exo5.2;single-strand DNA-specific 5'-3' exodeoxyribonuclease Exo5): involved in, IGI with rad2 PMID:31563844
- irc3 (ATP-dependent DNA helicase Irc3): involved in, ISO
- cce1 (cruciform cutting endonuclease Cce1): involved in, IMP PMID:12823554; IBA
- rad2 (FEN-1 endonuclease Rad2): involved in, IGI with exo5 PMID:31563844

Further genes annotated to more specific terms (11):
mgm101, msh1, nth1, pfh1, pog1, rev1, rev3, rev7, rnh1, ung1, uve1
